Organism: Homo sapiens
Source: ChEA3 tissue library, urinary
Content: genes co-expressed with the factor in samples of this tissue

Co-expressed genes (300):
UBXN6, C8orf82, PPP1R16A, SPHK2, TEKTIP1, FN3K, MACROD1, AMN, MFSD12, PCSK1N, LHPP, RAB11FIP3, NAGLU, HACL2, NUCB1, CDHR5, SCRN2, GLTPD2, LIME1, HDHD3, APOE, PEPD, SLC34A3, PRR5, SNTA1,
MIR1199, SLC39A4, ANTKMT, TST, HPN, CISD3, PDZK1IP1, GHDC, ZGPAT, AMDHD2, SELENOO, DECR2, ALDH4A1, STPG3, CASKIN2, SLC67A1, SLC39A5, DHRS4, DNPH1, ROGDI, PRODH2, REEP6, ACBD4, RP4-583P15.15, SMIM24,
SHARPIN, SUSD2, ISOC2, SLC25A42, SERPINF2, GCDH, SLC22A6, DPEP1, FAM151A, CCDC106, NAT8, KHK, AC009014.3, PARP10, ACADS, ASB13, AVP, ZNF358, HSD17B14, ATP6V0C, CDIPT, ECHS1, GLIS2, RTKN, SLC7A8,
ESRRA, RENBP, CES2, SOD3, PRAP1, ESPN, AGMAT, SLC22A12, PTH1R, CYS1, ZDHHC1, NDUFV1, ASPDH, VPS37D, MIOX, ADM2, NHERF1, ECHDC3, ECI1, SIGIRR, GAMT, PALM, IMPA2, TTC38, HPD,
CADM4, OGDHL, GRHPR, HAAO, BSG, CSDC2, TMEM82, PFN3, SLC6A19, GPAA1, TNFSF12, ACSF2, ENKD1, HNF1A, ACY1, C16orf86, PMM1, CTSF, BX842568.1, PCYT2, PC, SDF4, DDC, ALAD, TOLLIP,
SLC25A6, ACY3, ASS1, ECH1, SHMT1, SLC22A11, SARDH, MSRB1, TUSC1, GRINA, NHERF2, CHST13, HOGA1, WBP2, GTPBP6, RP11-89K18.1, ENPP7, RP11-736N17.9, SLC33A2, PIGQ, GPD1, IL17RC, HDAC11, FBXL15, PCK2,
MRPL41, RBP5, TMEM86A, SMPD1, SLC25A10, BRI3, NAGS, GPT, PROC, ALDOB, BCKDHA, MCRIP2, SLC22A8, FOLR1, SAT2, TRPV4, ZER1, TMEM129, ZNF784, ABCC6, FCGRT, SLC43A2, TKFC, CRAT, AOC1,
CAMSAP3, GPX4, LDHD, ARAF, FXYD2, ACO2, TBC1D13, ZNF837, CD8B2, MT1G, NAPA, ARSA, FUT6, ACOT2, KCNAB2, AQP1, SLC66A2, NHERF4, RP5-1187M17.10, NOXA1, SLC45A1, RAB11FIP5, ENDOG, LMF2, SLC7A7,
CNPPD1, SDSL, ECSIT, DCXR, EMX1, CYBA, TPRN, SLC13A3, EEFSEC, PXMP2, URAHP, SEMA3B, NEURL2, TMEM120A, ANPEP, CHLSN, AZGP1, FAM234A, NAPRT, FAAH, FBXW5, TMEM174, ATG4D, ASL, DPP7,
RING1, GJB1, TCN2, NAPSA, DNAJB2, IGFBP4, CLPTM1, MT-ND3, MAF1, MSRA, FBP1, GATM, RGN, GALK1, SLC7A9, RUSF1, FAHD1, CTSA, CTC-429P9.4, TRIM50, RHBDD2, OAF, WBP1, ACP5, SORBS3,
TAF6L, RAB3IL1, TRADD, DAO, FCAMR, RAMP3, VEGFB, CXCL14, PDK2, ACAA1, BIN1, RNF208, C1orf115, RABAC1, ACSM2B, SLC23A1, QDPR, SLC25A1, RILP, GPR108, GPX3, PNKD, ALPL, SLC22A13, VASN,
GSTA1, PRR35, C1orf122, CRYL1, MPST, CLCN7, HABP4, DNAJC4, CALML4, HEXIM2, EXOC3L2, FAM50B, AKR7A3, GSTA2, OGDH, PRX, PNMA6A, SLC13A2, TRIM8, HAO2, ARL8A, SLC34A1, QPRT, TOM1, LRPAP1

Transcription factor: SLC2A4RG (SLC2A4 regulator)
